LEUKODYSTROPHY AND ACQUIRED MICROCEPHALY WITH OR WITHOUT DYSTONIA
Rattus norvegicus, Rat Genome Database disease ontology annotations

Identifier: DOID:9009169
Synonyms: LDAMD; PLEKHG2-related condition
Parent terms: is a leukodystrophy; is a microcephaly
Evidence codes: ISO sequence orthology

Genes annotated directly (1):
- Plekhg2 (pleckstrin homology and RhoGEF domain containing G2): ISO from OMIM; ISO from ClinVar PMID:25741868
